Organism: Homo sapiens
Source: DisGeNET, all sources
Class: Neoplastic Process

Score below 0.1, mostly text-mined (34):
- CEACAM5 (CEA cell adhesion molecule 5)
- CEACAM3 (CEA cell adhesion molecule 3)
- CEACAM7 (CEA cell adhesion molecule 7)
- PSG2 (pregnancy specific beta-1-glycoprotein 2)
- MIR21 (microRNA 21)
- ANXA7 (annexin A7)
- CDH17 (cadherin 17)
- DAP (death associated protein)
- KAT2A (lysine acetyltransferase 2A)
- GDNF (glial cell derived neurotrophic factor)
- IL1A (interleukin 1 alpha)
- IL1B (interleukin 1 beta)
- IL1RN (interleukin 1 receptor antagonist)
- IL10 (interleukin 10)
- KDR (kinase insert domain receptor)
- MET (MET proto-oncogene, receptor tyrosine kinase)
- MGAT5 (alpha-1,6-mannosylglycoprotein 6-beta-N-acetylglucosaminyltransferase)
- MMP7 (matrix metallopeptidase 7)
- PDCD1 (programmed cell death 1)
- PLCD1 (phospholipase C delta 1)
- PRKAA1 (protein kinase AMP-activated catalytic subunit alpha 1)
- PRKAA2 (protein kinase AMP-activated catalytic subunit alpha 2)
- PRKAB1 (protein kinase AMP-activated non-catalytic subunit beta 1)
- PTEN (phosphatase and tensin homolog)
- CCL5 (C-C motif chemokine ligand 5)
- TNF (tumor necrosis factor)
- TNFSF10 (TNF superfamily member 10)
- DIRAS3 (DIRAS family GTPase 3)
- ADIPOQ (adiponectin, C1Q and collagen domain containing)
- ADIPOR1 (adiponectin receptor 1)
- PLCE1 (phospholipase C epsilon 1)
- MUC16 (mucin 16, cell surface associated)
- MACC1 (MET transcriptional regulator MACC1)
- MIR421 (microRNA 421)

Disease: stage, gastric cancer
UMLS: C0280253
